GO term: negative regulation of SMAD protein signal transduction
Species: Bos taurus
Database: Gene Ontology annotations
Description: Any process that decreases the rate, frequency or extent of the SMAD protein signaling pathway.
Identifier: GO:0060392
Parent terms: is a regulation of SMAD protein signal transduction; is a negative regulation of transmembrane receptor protein serine/threonine kinase signaling pathway; is a negative regulation of intracellular signal transduction
Regulates: negatively regulates SMAD protein signal transduction
Aspect: biological process
Evidence codes: IEA electronic annotation

Genes annotated directly: involved in, IEA (11):
GREM1 DKK1 CRKL GDF15 CILP VEPH1 EMILIN1 SMAD7 UCMA TGFBR3 LDLRAD4
